Organism: Aspergillus nidulans FGSC A4
Source: Gene Ontology annotations
Aspect: biological process
Evidence codes: IEA electronic annotation

Genes annotated directly (1):
- ala1: involved in, IEA

Further genes annotated to more specific terms (5):
ANIA_03073, ANIA_00936, ANIA_01710, ANIA_11125, ANIA_10353

GO term: tRNA aminoacylation for mitochondrial protein translation
The synthesis of aminoacyl tRNA by the formation of an ester bond between the 3'-hydroxyl group of the most 3' adenosine of the tRNA, to be used in ribosome-mediated polypeptide synthesis in a mitochondrion.
Identifier: GO:0070127
Parent terms: is a mitochondrial RNA metabolic process; is a tRNA aminoacylation for protein translation; part of mitochondrial translation
Child terms with annotated genes: mitochondrial asparaginyl-tRNA aminoacylation (1); mitochondrial aspartyl-tRNA aminoacylation (1); mitochondrial glycyl-tRNA aminoacylation (1); mitochondrial seryl-tRNA aminoacylation (1); mitochondrial threonyl-tRNA aminoacylation (1)
